Organism: Homo sapiens
Source: Enrichr library ARCHS4 Cell-lines
Set type: genes most highly and specifically expressed in a cell line or tissue across uniformly processed public RNA-seq samples
Resource: http://amp.pharm.mssm.edu/archs4

Genes (2394):
AADACL4, AANAT, ABCD1, ABCD2, ABHD6, ABHD8, ABI3, ABI3BP, ABTB2, ACADL, ACCSL, ACP3, ACTA2, ACTB, ACTBL2, ACTBP1, ACTBP14, ACTG1P14, ACTG1P19, ACTG1P21, ACTG1P22, ACTG1P24, ACTG1P4, ACTG2, ACTN2,
ACTN3, ADAM11, ADAM18, ADAM19, ADAM23, ADAM33, ADAMTS1, ADAMTS10, ADAMTS3, ADAMTS4, ADAMTS5, ADAMTSL1, ADARB2, ADAT3, ADCY5, ADCYAP1R1, ADGRA1, ADGRA2, ADGRB1, ADGRB2, ADGRB3, ADGRG2, ADGRG7, ADGRL1, ADGRL3,
ADH1A, ADM, ADRA1A, ADRA1D, ADRB1, ADRB3, AEBP1, AFF1, AGER, AGPAT3, AGTR1, AGTR2, AHDC1, AHRR, AIF1, AIFM1P1, AJUBA, AKAP7, ALDH16A1, ALDH1A1, ALK, ALPG, ALPL, ALX1, ALX3,
ALX4, AMBN, AMER2, AMIGO3, AMOT, AMOTL2, AMPD1, AMY2B, ANGPTL1, ANGPTL2, ANGPTL4, ANKLE1, ANKRD20A10P, ANKRD20A18P, ANKRD24, ANKRD30BL, ANKRD34A, ANKRD42, ANKRD63, ANKRD7, ANO4, ANO8, ANOS1, ANTXR1, ANXA6,
AP2A2, AP2M1, APBB1, APCDD1, APELA, APOD, APOL5, ARC, ARHGAP15, ARHGAP20, ARHGAP23, ARHGAP23P1, ARHGAP28, ARHGAP31, ARHGAP9, ARHGDIB, ARHGEF10, ARHGEF25, ARHGEF33, ARHGEF40, ARHGEF6, ARID1B, ARID3C, ARK2C, ARL6IP1P1,
ARMC12, ARMC2, ARPP21, ARR3, ARSH, ART3, ARTN, ARX, ASAP1, ASB11, ASIC2, ASIC3, ASIC4, ASIP, ASNSP3, ASPN, ASXL3, ATF5, ATN1, ATOH8, ATP12A, ATP1B2, ATP2B3, ATP5PBP5, ATP6V1B1,
ATP6V1G1P2, ATP6V1G3, ATP8A2, ATRNL1, AUTS2, AWAT1, AWAT2, B3GALNT2P1, B3GAT1, B3GLCT, B3GNT9, B4GALNT4, BACE2, BAG4, BAHCC1, BANF1P2, BANF2, BARHL2, BARX1, BASP1, BATF3, BCHE, BCL11B, BCL6, BDKRB1,
BECN2, BEND3P2, BEND5, BFSP1, BFSP2, BGLAP, BGN, BHLHA9, BHLHE22, BICRA, BIRC7, BMF, BMP2, BMP5, BMP6, BMPER, BMPR1AP1, BNC1, BNC2, BOC, BOLA2P3, BPIFB4, BRD4, BRINP1, BRSK2,
BTBD17, BTBD7, BUB1B-PAK6, C1orf216, C1QL1, C1QL4, C1QTNF1, C1QTNF2, C1QTNF4, C1R, C2CD4C, C3AR1, C3CER1, C6, C7, CA11, CA4, CA7, CABP5, CACHD1, CACNA1B, CACNA1C, CACNA1G, CACNA1H, CACNA1I,
CACNA2D1, CACNG5, CADM2, CADM4, CALCB, CALCRL, CALY, CAMKV, CAPN14, CAPN6, CAPN9, CARHSP1, CASQ2, CATSPERQ, CAV1, CAVIN4, CBARP, CBLN2, CBR3, CBX1, CBX2, CBX5, CCDC106, CCDC134, CCDC14,
CCDC140, CCDC152, CCDC154, CCDC169-SOHLH2, CCDC171, CCDC178, CCDC184, CCDC190, CCDC3, CCDC33, CCDC39, CCDC42, CCDC54, CCDC74B, CCDC8, CCER2, CCIN, CCK, CCKAR, CCL27, CCN1, CCN2, CCN3, CCNA1, CCND2,
CCNI, CCNJL, CD101, CD200R1, CD207, CD247, CD248, CD320, CD7, CD79A, CD83, CD99, CD99P1, CDC27P1, CDC42EP5, CDC42P2, CDC42P3, CDCA4P1, CDCA7L, CDCP2, CDH11, CDH12, CDH12P2, CDH20, CDH23,
CDH3, CDH4, CDH8, CDK14, CDK15, CDK20, CDK2AP2P2, CDKL2, CDKN1C, CDKN2A, CDON, CDR1, CDRT15P1, CEACAM20, CEACAM21, CEBPD, CENPB, CENPVL1, CENPVL3, CES4A, CES5AP1, CFAP100, CFAP61, CFH, CFHR1,
CGB7, CHAT, CHCHD6, CHCHD7, CHD3, CHL1, CHN2, CHODL, CHRM1, CHRM2, CHRNA10, CHRNB2, CHST1, CHST13, CIB4, CIBAR1, CIC, CICP4, CIDEA, CILP, CILP2, CIR1P2, CITED2, CLCN3P1, CLDN1,
CLEC11A, CLEC12B, CLEC2B, CLEC4A, CLEC4F, CLIC4, CLIC6, CLIP3, CLMP, CLN8, CLSTN2, CLVS2, CLXN, CMAHP, CMKLR2, CMPK2, CMTM5, CNGA2, CNIH2, CNKSR2, CNN2, CNOT6LP1, CNRIP1, CNTFR, CNTN1,
CNTN4, CNTN5, CNTN6, CNTNAP1, CNTNAP2, COL11A2, COL13A1, COL14A1, COL16A1, COL19A1, COL1A1, COL1A2, COL21A1, COL24A1, COL25A1, COL3A1, COL4A1, COL4A2, COL5A1, COL5A2, COL5A3, COL6A1, COL6A2, COL6A6, COL8A2,
COL9A1, COL9A3, COLEC12, COLGALT2, CORO2B, CORT, COX11P1, COX4I1P2, COX7A2P1, COX7BP1, COX8C, CPA1, CPA2, CPA3, CPB1, CPB2, CPEB2, CPNE4, CPNE5, CPNE7, CPSF1P1, CPT1A, CPVL, CPXM1, CRABP1,
CRACD, CRB2, CREB3L1, CREBBP, CRHR1, CRIP1, CRIP2, CRISPLD1, CRLF1, CROCC2, CROCCP4, CRTC1, CRYBA2, CRYGS, CSMD3, CSPG4P13, CSPG4P5, CSRNP3, CT45A11P, CTAGE13P, CTBP2P8, CTF2P, CTNND2, CTSK, CTSLP6,
CTSLP8, CTSO, CTTNBP2, CTXN1, CUEDC1, CUX2, CXCL10, CXCL12, CXXC4, CYCSP52, CYLC2, CYP1B1, CYP24A1, CYP26B1, CYP27C1, CYP2A13, CYP2D6, CYP2D7, CYP2D8P, CYP2J2, CYP2T3P, CYP2U1, CYP4F22, CYP7B1, CYRIA,
CYS1, CYTIP, CYYR1, DAAM2, DAB1, DAGLA, DAPK1, DBH, DBN1, DBX2, DCAF12L2, DCC, DCDC2C, DCHS1, DCLK2, DCLK3, DCN, DCST2, DDR2, DDX39BP1, DDX39BP2, DDX55P1, DEFB109D, DENND2A, DENND2C,
DGAT2, DGKD, DGKI, DHX36, DIPK1B, DIPK1C, DIRC3, DISP1, DKK2, DKKL1, DLG2, DLG4, DLK2, DLX2, DLX3, DLX4, DLX5, DMRTA2, DMXL2, DNAAF11, DNAH10, DNAH9, DNAJB11, DNAJC5G, DND1,
DNER, DNMT3A, DOC2B, DOK5, DOK6, DPEP1, DPY19L2P1, DPY19L2P5, DPYS, DPYSL2, DPYSL3, DPYSL5, DRC11L, DRD1, DRD4, DRICH1, DRP2, DSC1, DSEL, DTX1, DTX3, DUSP26, DUSP29, DUSP7, DUSP8,
DUXB, DVL3, DYNLT2B, DZIP1L, E2F3P1, EBF1, EBF3, EBF4, ECM2, EDA, EDARADD, EDIL3, EDNRA, EEF1D, EEF1GP7, EFHD1, EFNB1, EFNB3, EFS, EGF, EGFLAM, EGR2, EGR4, EIF1P7, EIF3EP1,
EIF4EBP1, EIF4G1, ELAVL3, ELAVL4, ELFN1, ELMOD1, ELN, ELOC, ELOCP21, ELOVL4, ELSPBP1, EMCN, EMILIN1, EMILIN2, EMILIN3, EML1, EMP3, EN2, ENDOU, ENG, ENO1P4, ENO4, ENPEP, ENPP7P1, ENPP7P4,
ENTPD8, ENTR1P2, ENY2, EPB41L3, EPDR1, EPHA3, EPHA4, EPHA5, EPHA7, EPHB1, EPHB3, EPHX3, EPSTI1, ERAS, ERBB4, ERF, ERFE, ERG, ERICH5, ERLEC1P1, ERLIN2, ESPNL, ETNK2, EVA1B, EVC2,
EVX2, EXT1, EXTL3, EYA1, EYA4, F2R, FAAP20, FABP4, FABP5, FABP6, FADS2, FAM106C, FAM131B, FAM133A, FAM13C, FAM156A, FAM163B, FAM167A, FAM171A2, FAM181B, FAM184B, FAM201B, FAM216B, FAM218A, FAM228A,
FAM238B, FAM43A, FAM50B, FAM86HP, FAM86MP, FAM90A1, FAM90A17, FAM90A25P, FAM90A27P, FAM90A28P, FAM90A2P, FAP, FARP1, FAT4, FATE1, FBLIM1, FBLN1, FBLN5, FBN2, FBN3, FBXO16, FBXO43, FCGBP, FCGRT, FER1L5,
FEV, FEZF1, FGD1, FGF10, FGF11, FGF12, FGF14, FGF19, FGF20, FGF3, FGFBP2, FGFR1, FHIP2B, FHL1, FHL3, FHL5, FIGNL2, FKBP9P1, FLI1, FLNA, FLNC, FLRT1, FLRT2, FLRT3, FLT3,
FMNL3, FMO1, FMO2, FMOD, FN1, FNBP1, FNDC1, FNDC8, FNTA, FOLH1, FOS, FOXF2, FOXO1, FOXO6, FOXP2, FOXS1, FREM1, FRG2C, FRG2EP, FRG2FP, FRMD6, FSTL1, FTH1P19, FTMT, FUCA1P1,
FUS, FUT8, FUT9, FUZ, FXR1, FXYD6, FYN, FZD1, FZD2, FZD3, FZD8, FZD9, GABRA2, GABRB1, GABRB2, GABRQ, GABRR1, GABRR2, GAL3ST2, GAL3ST3, GAL3ST4, GALNT13, GALNT14, GALNT17, GALNT9,
GALNTL6, GAP43, GAPDHP14, GAPDHP52, GAR1, GAREM2, GARIN1B, GAS1, GASK1B, GATA4, GATAD2A, GBP1, GBP6, GC, GCG, GCGR, GCNT1P3, GCNT4, GCSHP4, GDAP1, GDF1, GDF10, GDF6, GEM, GFRA1,
GFRA2, GGA2, GHR, GHRHR, GIMD1, GINS4, GIPC3, GJA1, GJA5, GJC1, GKN1, GLI1, GLI2, GLI3, GLIS1, GLIS2, GLRB, GLT8D2, GLYAT, GNAS, GNB4, GNG11, GNG2, GNG3, GNG8,
GNGT2, GNRH2, GOLGA2P3Y, GOLGA6L3P, GOT1L1, GP1BB, GP5, GPA33, GPAT4, GPC2, GPC4, GPC6, GPR101, GPR137B, GPR142, GPR146, GPR153, GPR156, GPR162, GPR17, GPR176, GPR20, GPR27, GPR37, GPR39,
GPR62, GPR88, GPRASP2, GPSM1, GPSM3, GPX7, GPX8, GRHL3, GRIA2, GRIA3, GRIA4, GRID2, GRIK1, GRIK2, GRIK3, GRIK5, GRK5, GRM2, GRM8, GRP, GSC, GSC2, GSPT2, GSTA10P, GSTA3,
GSTA4, GSTM1, GSTM2, GSTM3P1, GSTM5, GTF2E2, GTF2IRD1, GUCY1A1, GUSBP9, GYG2, GZMM, H1-7, H2AB3, H2BW2, HAND1, HAND2, HAP1, HAPLN1, HAPLN3, HAPLN4, HAS1, HCG22, HCG4B, HCG9P5, HCN2,
HCRTR2, HDAC9, HDGFP1, HECA, HES1, HES4, HES6, HEY2, HEYL, HGSNAT, HHIPL2, HIF3A, HIGD1AP18, HIPK4, HLA-DMA, HLA-DRB3, HLA-DRB9, HLA-T, HMCN1, HMGA1P2, HMGA2, HMGB1P35, HMGB1P41, HMGN1P15, HMGN2P15,
HMGN5, HMSD, HNF4G, HNRNPA1P38, HNRNPA1P44, HNRNPA1P70, HNRNPA1P74, HNRNPA3, HNRNPCL1, HNRNPCL2, HNRNPCL4, HOOK1, HOXB13, HOXC10, HOXC11, HOXC12, HOXC13, HOXC4, HOXC5, HOXC6, HOXC8, HOXD10, HOXD11, HOXD12, HOXD13,
HOXD3, HOXD4, HOXD8, HOXD9, HPCA, HPSE2, HR, HS3ST2, HS3ST4, HS3ST5, HS3ST6, HS6ST1, HS6ST2, HSPB1, HSPB8, HTATSF1P2, ICAM5, ICOS, ID2, ID3, ID4, IDH2, IDO1, IER5L, IFI16,
IFI44, IFI44L, IFITM3, IFITM5, IFNA20P, IFT122, IGDCC4, IGF1, IGFBP2, IGFBP5, IGFN1, IGHV1-45, IGHV1-46, IGHV3-47, IGHV3-53, IGHV3-66, IGHV4-59, IGHVII-46-1, IGHVIII-47-1, IGLV1-51, IGLVIVOR22-2, IGSF10, IGSF21, IGSF3, IGSF9,
IKBKB, IKZF2, IL11RA, IL13, IL17F, IL1RAP, IL1RAPL2, IL21, IL33, IL34, IMMTP1, IMPG2, INAFM1, INKA1, INSRR, IPCEF1, IPO9, IQCE, IQSEC3, IQSEC3P1, IRAG1, IRS2, IRX2, ISL1, ISLR,
ISM2, ITGA5, ITGA7, ITGAD, ITGB2, ITGBL1, ITM2A, ITM2C, ITPKB, ITPRID1, ITPRIPL1, JAK1, JAKMIP2, JAM3, JAZF1, JDP2, JPH1, JPH4, JUND, KAAG1, KALRN, KANK2, KANK3, KASH5, KAT6A,
KATNAL1, KBTBD11, KBTBD11-OT1, KCNA2, KCNAB3, KCND1, KCND2, KCNE3, KCNE4, KCNF1, KCNG2, KCNH3, KCNH4, KCNJ12, KCNJ4, KCNK4, KCNK9, KCNMB4, KCNN1, KCNN3, KCNQ3, KCNQ4, KCNQ5, KDM4E, KDM6B,
KDSR, KERA, KHDC1L, KHDC1P1, KHSRPP1, KIAA0319, KIF17, KIF1A, KIF25, KIF26A, KIF26B, KIF28P, KIF7, KIFC2, KIRREL1, KISS1, KIT, KL, KLF14, KLF18, KLF2, KLHDC7B, KLHL13, KLHL29, KLHL34,
KLHL38, KLHL4, KLK4, KLRG1, KMO, KPTN, KREMEN1, KRT10, KRT12, KRT18P33, KRT25, KRT27, KRT28, KRT34, KRT36, KRT8P26, KRT8P37, KRT9, KRTAP1-1, KRTAP10-10, KRTAP10-12, KRTAP10-2, KRTAP10-4, KRTAP10-6, KRTAP2-3,
KRTAP21-1, KRTAP4-11, KRTAP4-12, KRTAP4-8, KRTAP4-9, L1CAM, L1TD1, L3MBTL3, L3MBTL4, LAG3, LAYN, LBH, LCN10, LCNL1, LCT, LDB2, LDLR, LDLRAD4, LEF1, LEFTY2, LENG8, LEPROTL1, LGI2, LHFPL6, LHX8,
LHX9, LIMA1, LIMCH1, LIMD2, LIMS2, LIN7A, LIN7B, LINGO1, LINGO2, LIPI, LIX1L, LKAAEAR1, LMF1, LMNTD2, LMO2, LMO3, LMO7, LMO7DN, LMX1A, LOC102724560, LONRF1, LOX, LOXHD1, LOXL1, LPAR1,
LPAR2, LRATD2, LRCH2, LRFN2, LRFN5, LRIG3, LRIT3, LRP1, LRP1B, LRP3, LRP4, LRRC10B, LRRC15, LRRC17, LRRC32, LRRC37A14P, LRRC4, LRRC4B, LRRC4C, LRRC56, LRRC63, LRRC66, LRRCC1, LRRIQ1, LRRK2,
LRRN4, LRRN4CL, LRRTM1, LSAMP, LTA, LTBP1, LTBP4, LTK, LUM, LY6E, LY6G6D, LY6H, LY96, LYPD1, LYVE1, LYZL4, LZTS1, MADCAM1, MAF, MAFB, MAFIP, MAGED1, MAGED4, MAGED4B, MAGEE2,
MAGOH2P, MAK16, MAMSTR, MAP1A, MAP2, MAP2K1P1, MAP7D1, MAP9, MAPK10, MAPK15, MAPK4, MAPT, MATN2, MATN4, MBD3, MBL1P, MC2R, MC4R, MCCD1P2, MCEMP1, MCMDC2, MDFI, MDGA1, MED16, MEGF10,
MEGF6, MEIOB, MEIS1, MEOX1, MEP1B, MESP1, METRNL, METTL15P1, METTL24, MEX3A, MFAP2, MFAP4, MFGE8, MGAM, MGAM2, MGAT3, MGP, MICALL1, MIDN, MIPEPP3, MKX, MLC1, MMP13, MMP14, MMP23B,
MMP25, MMP9, MN1, MORC1, MPP2, MPP4, MRC1, MRC2, MRGPRD, MRGPRF, MRO, MROH2A, MROH6, MRPL40P1, MRPL49P2, MRPL9P1, MRPS18CP6, MS4A15, MS4A8, MSC, MSH4, MSI1, MSRA, MSTN, MSX2,
MT1XP1, MTAPP1, MTCL3, MTCO3P45, MTCYBP14, MTDH, MTND4LP5, MTND4P9, MTND5P1, MUC20P1, MUC6, MUCL3, MUSK, MXRA5, MXRA8, MYBPC1, MYBPC2, MYCN, MYEOV, MYH13, MYH15, MYL1, MYL10, MYL12BP1, MYL2,
MYL3, MYLIP, MYLK, MYLK2, MYO10, MYO16, MYO1C, MYO5BP2, MYO7B, MYOM1, MYOM2, MYOZ1, MYOZ3, MYPN, MYRFL, MZT2A, MZT2B, NAA60, NAALAD2, NACAD, NACC2, NALF2, NANOGNBP3, NANOS3, NAP1L3,
NAV1, NBPF21P, NBPF3, NCAM1, NCKAP1L, NCKAP5, NCKAP5L, NCOR2, NCS1, NDN, NDNF, NDP, NDST3, NDST4, NDUFB1P2, NECAB1, NEFH, NEK11, NELL1, NELL2, NETO1, NEU4, NEXMIF, NFATC1, NFATC4,
NFIC, NFIX, NGEF, NGF, NGFR, NIBAN1, NID2, NIFKP3, NINL, NIPAL4, NKAIN2, NKD2, NKX2-1, NKX2-2, NKX2-3, NKX2-4, NKX2-8, NKX6-1, NLGN1, NLGN2, NLGN3, NLGN4X, NLRP1, NMBR, NME4,
NMRK2, NOS1AP, NOTCH3, NPAS1, NPAS4, NPB, NPBWR1, NPFF, NPHP3-ACAD11, NPIPA8, NPM1P10, NPM1P13, NPM1P29, NPNT, NPTX2, NPTXR, NPW, NPY, NPY1R, NPY5R, NR0B1, NR2E1, NR2F1, NR4A3, NRAP,
NRG1, NRG3, NRGN, NRN1, NRTN, NRXN1, NRXN2, NSD3, NSG1, NSG2, NTF4, NTN1, NTN3, NTNG1, NTRK1, NTS, NUDT10, NUDT11, NUDT14, NUMBL, NUP210P3, NXF3, NXN, NXPH2, NXPH3,
NXPH4, NYAP1, NYNRIN, OACYLP, OCA2, OCM, ODAD2, OGN, OLFM1, OLFM2, OLFM3, OLFM4, OLFML1, OLFML2A, OLFML2B, OLFML3, OMD, OOSP1P2, OR10AE1P, OR11M1P, OR13E1P, OR13J1, OR2A20P, OR2C1, OR2T32P,
OR2W3, OR4A49P, OR6R2P, OR7C1, OR7E101P, OR7E7P, OR8S1, OSR1, OSTN, OTOF, OTOGL, OTUD3, OTX2, P2RX2, P2RY1, P2RY12, P3H2, PABPC4L, PADI1, PADI2, PAK6, PALD1, PALM, PALM2AKAP2, PALM3,
PANX2, PAPPA, PAPPA2, PARM1, PARVG, PAX1, PAX3, PAX7, PBX1, PBX4, PCBP2P3, PCDH10, PCDH11X, PCDH17, PCDH18, PCDH19, PCDH20, PCDH8, PCDH8P1, PCDHA1, PCDHA2, PCDHA3, PCDHA5, PCDHAC2, PCDHB10,
PCDHB11, PCDHB12, PCDHB14, PCDHB16, PCDHB17P, PCDHB18P, PCDHB19P, PCDHB2, PCDHB3, PCDHB5, PCDHB7, PCDHB9, PCDHGA11, PCDHGA4, PCDHGA7, PCDHGA9, PCDHGB2, PCDHGB7, PCDHGC3, PCDHGC5, PCOLCE, PCP2, PCSK1N, PCSK2, PCSK9,
PDE1A, PDE1B, PDE4A, PDE4B, PDE7B, PDE9A, PDGFC, PDGFD, PDGFRB, PDGFRL, PDIA5, PDLIM4, PDLIM7, PDS5B, PDYN, PDZD4, PDZRN3, PDZRN4, PEG10, PELI2, PENK, PFN1P3, PFN1P4, PFN1P6, PFN2,
PGAM1P2, PGF, PGLYRP2, PHB1P4, PHB1P6, PHC1P1, PHF20L1, PHOSPHO1, PI15, PID1, PIEZO2, PITX2, PKD1P5, PKHD1, PKHD1L1, PKIA, PKIG, PKMP3, PKNOX2, PLA2G3, PLAAT1, PLAC8L1, PLAG1, PLCB2, PLD3,
PLD5, PLEC, PLEKHA2, PLEKHG2, PLEKHO1, PLEKHS1, PLGLB2, PLIN1, PLPBP, PLPP5, PLPPR3, PLPPR4, PLPPR5, PLSCR4, PLTP, PLXDC2, PLXND1, PMF1-BGLAP, PMVK, PNMA2, PNMA3, PNMA6A, PNMA6B, PNMA8A, PNMA8B,
PNOC, POLR3D, POM121B, POMK, POP1, POPDC2, POU1F1, POU3F1, POU3F2, POU3F3, POU4F1, POU4F2, POU5F1P3, POU5F1P6, POU6F1, POU6F2, PPFIA2, PPFIA3, PPIAP26, PPIEL, PPM1AP1, PPM1L, PPP1R1A, PPP1R1B, PPP1R3A,
PPP2CB, PPP2R2A, PPT2-EGFL8, PRAC1, PRAC2, PRAMEF1, PRAMEF12, PRAMEF14, PRAMEF15, PRAMEF2, PRAMEF20, PRAMEF25, PRAMEF34P, PRAMEF8, PRB2, PRB4, PRDM13, PRDM8, PRDM9, PREX1, PRG4, PRH1, PRIMA1, PRKCB, PRKCG,
PRKDC, PRL, PRMT8, PRND, PROK2, PROKR1, PRPS1P2, PRR18, PRR22, PRR36, PRR5L, PRRT4, PRRX1, PRRX2, PRSS35, PRSS51, PSD3, PSKH2, PTCH1, PTCHD3P1, PTCHD3P2, PTF1A, PTGER1, PTGER3, PTGES3P1,
PTGFR, PTH1R, PTK7, PTMAP1, PTMS, PTPN13, PTPN22, PTPN5, PTPRC, PTPRQ, PTPRS, PTPRZ1, PTX3, PUF60, PURG, PWWP3B, PXDN, PXDNL, PYROXD2, PYY2, QRFPR, R3HCC1, R3HDM2P2, RAB11FIP1, RAB15,
RAB2A, RAB33A, RAB34, RAB39A, RAB3IL1, RAB41, RAB6C, RAB6C-AS1, RABAC1, RAD23BP3, RAD51AP2, RADIL, RALYL, RAMP1, RAMP2, RANBP3L, RAPSN, RARA, RARG, RARRES2P2, RASAL1, RASD2, RASGRP2, RASL10A, RASL12,
RAX, RBM11, RBM38, RBM48P1, RBMXP4, RBPJL, RBPMS2, RBPMS2P1, RCAN3, RCN3, RCOR2, RDH10, REEP4, RFLNA, RFPL1, RFPL2, RFPL4A, RFPL4AL1, RFPL4B, RFTN2, RFX1, RFXAP, RGL1, RGPD3, RGS16,
RGS21, RGS4, RGS6, RGS7BP, RHBDD3, RHCG, RHOB, RHOBTB2, RHOBTB3, RHOH, RHOJ, RIBC2, RIMBP2, RIMS1, RIPK3, RIPK4, RNF122, RNF133, RNF144A, RNF148, RNF150, RNF152, RNF17, RNF175, RNF182,
ROBO2, ROPN1L, ROR1, RPH3AL, RPL12P25, RPL23AP4, RPL23P2, RPL27AP8, RPL30, RPL30P14, RPL31P28, RPL32P34, RPL32P9, RPL35P6, RPL36AP40, RPL37AP1, RPL37AP8, RPL39P38, RPL4P1, RPL5P11, RPL6P8, RPL7AP10, RPL7P38, RPL8, RPL8P2,
RPLP1P11, RPLP2, RPP25, RPS15, RPS15AP16, RPS16P9, RPS20, RPS20P2, RPS20P25, RPS20P33, RPS23P5, RPS26P21, RPS27P25, RPS28, RPS2P1, RPS4XP10, RPS4XP16, RPSAP41, RPSAP44, RRAS, RREB1, RSAD2, RSL24D1P11, RSPO2, RTL1,
RTL3, RTN1, RTN4R, RTN4RL1, RTN4RL2, RTP5, RUFY4, RUNX1T1, RUNX2, RUNX3, RXFP2, RXRG, RYR2, S100B, S1PR1, S1PR2, S1PR5, SACK1E, SALL2, SAMD11, SAMD14, SAMD5, SARAF, SATB1, SATL1,
SBK1, SCARA3, SCARF2, SCD5, SCG2, SCGB1C1, SCN2A, SCN4A, SCN4B, SCN8A, SCNN1D, SCNN1G, SCT, SCX, SDC2, SDHDP6, SDK1, SEC14L1, SECTM1, SELENOP, SELL, SEMA5B, SEMA6A, SEPTIN5, SERINC4,
SERPINB13, SERPINE2, SERPINE3, SERPING1, SERPINH1, SERTM1, SEZ6L, SFRP2, SFTA3, SGCG, SGCZ, SH3GL3, SHANK1, SHC2, SHF, SHISA3, SHISA6, SHISA7, SHISAL1, SHOX2, SHROOM4, SIAH3, SIK3, SIM1, SIPA1L1,
SIRPA, SIX3, SKI, SLAIN1, SLC10A6, SLC12A1, SLC12A5, SLC12A7, SLC16A11, SLC16A8, SLC17A7, SLC18A3, SLC1A1, SLC20A2, SLC22A14, SLC22A17, SLC24A3, SLC25A29, SLC26A10P, SLC26A7, SLC29A4, SLC2A3P1, SLC30A3, SLC30A5, SLC32A1,
SLC34A2, SLC35F3, SLC35G5, SLC38A5, SLC39A2, SLC40A1, SLC6A15, SLC6A16, SLC6A18, SLC6A21P, SLC7A10, SLC7A3, SLC7A8, SLC8A2, SLC8A3, SLC9A9, SLCO1C1, SLCO5A1, SLFN11, SLITRK1, SLITRK3, SLITRK5, SLITRK6, SLX9, SMAD6,
SMAD9, SMARCA4, SMARCE1P6, SMIM17, SMIM2, SMIM21, SMIM43, SMIM45, SMO, SMOC2, SMPD1, SMTNL2, SNAI1P1, SNAI2, SNAP25, SNCA, SNN, SNRPCP9, SNRPGP4, SNRPN, SNTB1, SNTG2, SNX16, SNX18, SOAT2,
SOBP, SOD1P3, SORBS3, SOST, SOSTDC1, SOWAHA, SOX11, SOX18, SOX2, SOX6, SOX8, SP3P, SPACA4, SPACA5, SPARC, SPARCL1, SPART, SPATA31E1, SPATA6, SPATC1, SPATC1L, SPEF1, SPEG, SPHKAP, SPIDR,
SPIN2A, SPMAP2, SPMAP2L, SPMIP6, SPSB4, SPX, SQLE, SRD5A2, SRD5A3, SREBF2, SRP68P3, SRRM3, SRRM4, SRSF12, SSBP3, SSBP4, SSPOP, SSR4P1, SSTR1, SSU72L2, SSU72L6, SSU72P6, ST3GAL3, ST3GAL4, ST3GAL5,
ST6GALNAC3, ST8SIA2, STAC, STAU2, STEAP1, STEAP2, STH, STING1, STK32B, STK40, STMN3, STMN4, STON1, STOX2, STRA6, STUM, STX1A, SUCNR1, SULF1, SULT1E1, SUMO2P15, SUPT20HL2, SV2A, SV2C, SVEP1,
SYDE1, SYN1, SYNGR1, SYNGR4, SYNPO, SYT2, SYT3, SYT4, SYT6, SYTL5, TACR3, TAF9P3, TAFA2, TAFA5, TAGAP, TAGLN, TAMALIN, TAS2R2, TAS2R42, TBATA, TBC1D2B, TBC1D4, TBC1D9, TBKBP1, TBX1,
TBX18, TBX20, TBX5, TCAP, TCEA3, TCF15, TCF21, TCF3, TCF7L1, TCIM, TCP10L, TDO2, TEAD2, TECR, TEKT2, TEKT4, TEKT5, TENM1, TENM2, TEX13B, TEX13D, TEX15, TEX19, TEX22, TEX26,
TFAP2A, TFAP2B, TFEC, TG, TGFB1, TGFB3, TGFBR3L, TGM6, THA1P, THBS4, THEM7P, THRA, THSD1, THY1, TLE2, TLL1, TLN2, TLR9, TMBIM7P, TMC1, TMED7-TICAM2, TMEFF1, TMEFF2, TMEM100, TMEM114,
TMEM119, TMEM121B, TMEM131L, TMEM132B, TMEM150C, TMEM151A, TMEM151B, TMEM160, TMEM171, TMEM178B, TMEM200A, TMEM200C, TMEM207, TMEM215, TMEM220, TMEM229A, TMEM237, TMEM240, TMEM253, TMEM255A, TMEM37, TMEM44, TMEM47, TMEM59L, TMEM70,
TMEM71, TMEM74, TMEM91, TMEM98, TMSB10P2, TMSB15A, TNC, TNFAIP6, TNFRSF13C, TNFRSF4, TNK2, TNKS, TNMD, TNN, TNNI3, TNNI3K, TNNT1, TNRC18P1, TNS1, TOMM20P2, TOX2, TP53I11, TP63, TPBG, TPCN2,
TPGS1, TPM2, TPM4, TPRG1, TPRX1, TPSAB1, TPSD1, TPSG1, TPT1P7, TPTE2, TPTE2P1, TRABD2B, TRAC, TRAM1, TRAV1-2, TRAV13-2, TRAV18, TRAV19, TRAV30, TRAV39, TRAV8-2, TRAV8-6, TRDN, TREX2, TRGV7,
TRHDE, TRHR, TRIB2, TRIM2, TRIM3, TRIM35, TRIM36, TRIM43, TRIM43B, TRIM43CP, TRIM46, TRIM48, TRIM49, TRIM49B, TRIM49C, TRIM49D1, TRIM49D2, TRIM51, TRIM51BP, TRIM53AP, TRIM53BP, TRIM53CP, TRIM54, TRIM58, TRIM64B,
TRIM64EP, TRIM71, TRIP6, TRMT9B, TRO, TRPA1, TRPC3, TRPM4, TRPM8, TSC22D2, TSHB, TSHZ3, TSPAN11, TSPAN18, TSPAN2, TSPAN4, TSPEAR, TSPY5P, TSPYL5, TSSK5P, TTC28, TTC29, TTC9, TTLL6, TTYH2,
TTYH3, TUB, TUBB, TUBB2B, TUBB4A, TUBB6, TUBB8P8, TUBBP6, TUSC1, TUSC3, TVP23BP1, TWIST1, TXNRD3, U2AF1, UBA52P5, UBA52P6, UBE2CP2, UBE2Q2P6, UBL4B, UBTFL5, UCHL1, UCN, UGT3A2, ULK1, UMODL1,
UMPS, UNC5B, UNC5D, UNC79, UNCX, UPF3AP3, UROC1, USP11, USP2, USP32P1, UST, UTS2, UTS2R, VANGL2, VASH1, VASN, VAX1, VAX2, VCAM1, VGLL3, VIRMA, VIT, VMO1, VPS37D, VSTM2L,
VTI1BP3, VWA3A, WASF1, WBP1LP2, WDR17, WDR19, WDR64, WDR82P2, WDR86, WDR90, WEE2, WHRN, WLS, WNK2, WNK3, WNT10A, WNT2, WNT5A, WNT6, WNT9A, WWC3, XAGE1A, XAGE1B, XAGE2, XDH,
XG, XKR5, XKR6, XPNPEP2, XPOTP1, XXYLT1, XYLT1, YBX1P4, YBX2, YPEL5, ZBED1P1, ZBTB12BP, ZBTB7C, ZC3H13, ZC3H3, ZC3HAV1L, ZCCHC12, ZEB2, ZFAND3, ZFHX4, ZFP28, ZFP3, ZFP36L1, ZFP92, ZFPM2,
ZIC1, ZIC2, ZIC4, ZIC5, ZMAT1, ZMAT4, ZNF229, ZNF256, ZNF285CP, ZNF317P1, ZNF354C, ZNF362, ZNF385A, ZNF395, ZNF414, ZNF423, ZNF428, ZNF467, ZNF517, ZNF532, ZNF536, ZNF560, ZNF579, ZNF603P, ZNF628,
ZNF703, ZNF704, ZNF705A, ZNF705EP, ZNF71, ZNF711, ZNF730, ZNF784, ZNF804A, ZNF853, ZNF865, ZNRF2P1, ZPLD1, ZSCAN1, ZSCAN23, ZSCAN5B, ZSCAN5C, ZSWIM2, ZSWIM6

Set: SKNMC
